microRNA set: protein phosphatase regulator activity
Species: Homo sapiens
Database: miEAA, miRPathDB GO Molecular function mature

microRNAs (8):
- hsa-miR-3138
- hsa-miR-598-3p
- hsa-miR-4699-3p
- hsa-miR-6742-5p
- hsa-miR-510-5p
- hsa-miR-3201
- hsa-miR-4791
- hsa-miR-371b-3p
